# VTA

Organism: Homo sapiens
Source: Enrichr library Enrichr Users Contributed Lists 2020
Set type: gene lists contributed by users
Resource: https://maayanlab.cloud/Enrichr

Up-regulated or higher (233):
ACAT1 ACTA2 ADCYAP1 ADGRL2 ADK ADRA1B AKAP12 AKIRIN2 AKR1C1 AKR1C2 AKR1C3 AKR1C4 ALCAM ALDOB ANXA1 ANXA5 AP1B1 AP2B1 APBA2 APH1A ARL6IP4 ARPC1B ASPH ATP1A1 BCAR1
BCL7B BDNF BLVRA CACNA1D CALB1 CALR CAST CAT CCDC117 CCND2 CCT3 CD14 CD24 CD82 CDH2 CHAMP1 CHN2 CHURC1 COL11A1 COL4A5 COMT CPQ CPT1A CRHBP CTBP1
CX3CL1 DAD1 DAPK2 DCTN1 DDAH1 DECR1 DECR2 DRD3 EGF EGR1 EIF2B2 EIF5B ENSA FABP7 FANCE FEV FGF9 FIS1 FZD1 GADD45A GCH1 GDI1 GFRA2 GGCX GGH
GLRA2 GNAS GNPAT GPD2 GPR20 GPX3 GRB10 GRB14 GRN GRP GSK3A GSTM1 GSTM2 GSTM5 HCRTR2 HIKESHI HPCAL1 HSPA5 HSPB1 IFITM2 IFITM3 IGF1 IGKC IVD KCNJ1
KDR KHDRBS1 LGALS3BP LIN7B LPL LRPAP1 MAOA MAOB MARCKS MCM6 MED6 MMP7 MT-CYB MYDGF MYRF NAGA NDUFC2 NDUFC2-KCTD14 NEFH NEFM NELL1 NENF NFE2L2 NFIB NICN1
NNAT NNT NR3C1 NR3C2 NR4A2 NRDC NSDHL NTF3 NUCB1 NUP107 NUP88 OLFM1 OPCML PAK2 PCSK2 PDE4A PDE4B PDIA3 PDIA6 PEX12 PHF3 PHKG1 PI4KB PIGL PIGR
PLOD3 PLPP1 PMP22 POR POU2F3 PPP3R1 PRDX3 PRKCG PSAT1 PSME1 PTPRA PYGM QPCT RAB28 RAB3B RAF1 RALGAPA1 RAP1B RAP1BL RHOB RNF130 RPL13A RPL18 RPL27A RPS15
RRAGA RSAD2 S100A1 SAMD1 SART1 SCG2 SCG3 SCHIP1 SCN9A SCTR SDC2 SEPHS2 SIRT2 SLC25A10 SLC25A26 SLC35B1 SLC7A3 SLC7A5 SMAD2 SMPX SOD1 SORBS2 SPINT2 SRD5A1 SRSF5
SSR4 ST6GAL1 ST8SIA3 STAMBP STK10 STK25 STMN4 STX7 TACR3 TFF3 THBD TLE1 TMBIM6 TMED10 TMEM255B TMT1B TMTC3 TNFSF13 TOMM6 TPST2 TRPC4 TXN2 TXNIP UBE2G1 UGDH
UGT8 USP19 VEZF1 VGF WDR35 YBX3 ZFP36L1 ZHX2
